# negative regulation of hydrogen peroxide-mediated programmed cell death

Organism: Mus musculus
Source: Gene Ontology annotations
Aspect: biological process
Evidence codes: IEA electronic annotation; ISO sequence orthology

Any process that stops, prevents or reduces the frequency, rate or extent of hydrogen peroxide-mediated programmed cell death.

Genes annotated directly (5):
- Hgf (hepatocyte growth factor): involved in, IEA; ISO
- Met (met proto-oncogene, receptor tyrosine kinase): involved in, ISO
- Ddr2 (discoidin domain receptor family, member 2): involved in, ISO; IEA
- Hk3 (hexokinase 3): involved in, ISO
- Glrx (glutaredoxin): involved in, ISO

Further genes annotated to more specific terms (7):
- Park7 (Parkinson disease (autosomal recessive, early onset) 7)
- Trap1 (TNF receptor-associated protein 1)
- Ca3 (carbonic anhydrase 3)
- Rack1 (receptor for activated C kinase 1)
- Pink1 (PTEN induced putative kinase 1)
- Akt1 (Akt serine/threonine kinase 1)
- Hsph1 (heat shock 105kDa/110kDa protein 1)

Identifier: GO:1901299
Synonyms: down regulation of hydrogen peroxide-mediated programmed cell death; down-regulation of hydrogen peroxide-mediated programmed cell death; downregulation of hydrogen peroxide-mediated programmed cell death
Parent terms: is a negative regulation of programmed cell death; is a regulation of hydrogen peroxide-mediated programmed cell death
Regulates: negatively regulates hydrogen peroxide-mediated programmed cell death
Child terms with annotated genes: negative regulation of intrinsic apoptotic signaling pathway in response to hydrogen peroxide (7)
